Set: TG(24:1(15Z)/18:2(9Z,12Z)/22:5(7Z,10Z,13Z,16Z,19Z))
Species: Homo sapiens
Database: Harmonizome dataset HMDB Metabolites of Enzymes
Link: http://www.hmdb.ca/metabolites/HMDB52170
Set type: metabolite
Association: protein-metabolite associations by manual literature curation
Measurement: association by literature curation

Genes (34):
PNLIPRP2, PNLIPRP1, DGAT1, CPT2, MOGAT3, CES1, CD36, CPT1A, MTTP, LIPE, APOA5, LIPG, P4HB, PNPLA3, LIPC, PNPLA4, APOA1, APOA4, APOE, CEL, MGLL, MOGAT1, CPT1B, LIPA, LPL,
APOC3, APOB, SLC27A1, LIPF, PNLIP, DGAT2, CETP, MOGAT2, PLB1
